Organism: Mus musculus
Source: Gene Ontology annotations
Aspect: biological process
Evidence codes: IDA direct assay; IEA electronic annotation; ISO sequence orthology; ISS sequence or structural similarity

Genes annotated directly (8):
- Dpyd (dihydropyrimidine dehydrogenase): involved in, IDA PMID:5472365; IEA
- Dpys (dihydropyrimidinase): involved in, IDA PMID:5472365
- Nt5c (5',3'-nucleotidase, cytosolic): involved in, IDA PMID:10681516
- Nt5c3 (5'-nucleotidase, cytosolic III): involved in, ISO
- Nt5m (5',3'-nucleotidase, mitochondrial): involved in, ISS; IEA; ISO
- Upb1 (ureidopropionase, beta): involved in, IDA PMID:5472365
- Upp1 (uridine phosphorylase 1): involved in, IDA PMID:14715930; IDA PMID:7744869; IEA
- Upp2 (uridine phosphorylase 2): involved in, IDA PMID:14715930; IEA

GO term: UMP catabolic process
The chemical reactions and pathways resulting in the breakdown of UMP, uridine monophosphate.
Identifier: GO:0046050
Synonyms: UMP breakdown; UMP catabolism; UMP degradation
Parent terms: is a pyrimidine ribonucleoside monophosphate catabolic process; is a pyrimidine ribonucleotide catabolic process; is a UMP metabolic process
